# CHRAC1

Organism: Homo sapiens
Source: Enrichr library Enrichr Submissions TF-Gene Coocurrence
Set type: genes that most often occur with a transcription factor in gene lists submitted by users
Resource: http://amp.pharm.mssm.edu/Enrichr

Genes (299):
ABCB1, ACTB, ACTG1, ACTN4, AGO2, AHNAK, ALDOA, ANP32B, ANP32E, ARHGDIA, ATAD2, ATP5PO, AURKB, AZIN1, B2M, B3GNT2, BANF1, BHLHE40, BIRC5, BRCA1, BRCA2, BRD2, BTG2, CACYBP, CCNB1,
CCND1, CCNE2, CCT5, CD9, CDCA8, CDK1, CDKN1A, CDKN3, CEBPB, CELSR1, CFL1, CHCHD2, CHEK2, CIRBP, CISD2, CITED2, CKS2, CLIC4, CNBP, COLEC11, COPS5, CSE1L, CSTB, CTDSP2, CTPS1,
CYC1, CYCS, DDIT4, DDOST, DDR2, DDX21, DEK, DHX15, DLC1, DNMT1, DNPEP, DPYSL2, DUSP1, DUSP6, DUT, EDF1, EEF1A1, EEF1D, EGR1, EIF1, EIF4A1, EIF5A, EPHX1, EPRS1, ERH,
ETS1, FABP5, FADS1, FANCA, FANCE, FASN, FEM1C, FEN1, FKBP4, FKBP5, FLNB, FOS, FOSL2, FTH1, GADD45A, GADD45B, GADD45G, GAPDH, GARS1, GMNN, GNAI2, GPI, GPX4, GRINA, GTF2B,
GTF2I, GTPBP4, H1-0, H1-2, H2AX, H2AZ1, H2AZ2, HDGF, HELLS, HES1, HHAT, HINT1, HJURP, HMGA1, HMGB1, HMGB2, HNRNPAB, HNRNPU, HOOK1, HOOK2, HSP90AA1, HSP90AB1, HSPA5, HSPA8, HSPB1,
HSPD1, HSPE1, ID1, ID2, ID3, IER3, IFITM3, IMPDH2, INSIG1, IRF2BP2, ITM2C, IVNS1ABP, JPT1, JUN, JUNB, KHSRP, KLF10, KLF6, KPNA2, LBR, LDHA, LITAF, LMNA, LMNB1, LRIG1,
LY6E, MAD2L1, MARCKSL1, MCL1, MCM2, MCM3, MCM4, MCM5, MCM6, MCM7, MKI67, MLF2, MRPL13, MRPL41, MRPS12, MRPS7, MRTFA, MSH6, MTHFD2, MYC, MYH9, NAPSA, NASP, NBN, NCOA3,
NDRG1, NDUFB9, NFIC, NFKBIA, NME1, NPM1, NPPC, NR3C1, NUCLEOLIN, PABPC1, PARP1, PCBP1, PCNA, PDPK1, PGD, PIGU, PIK3R1, PITRM1, PKM, PKN1, PLEC, PLK1, POLE3, POLR1B, POLR1G,
POLR2D, POPDC1, PPIA, PPIF, PRG2, PRKCSH, PRMT1, PRNP, PSAT1, PSMA7, PSMB4, PSMC3, PSMC3IP, PSMC5, PTBP1, PTGES3, PTK2, PTMA, PTP4A3, PUF60, PXDN, RACK1, RAD51, RAN, RANBP1,
RBBP8, RBM3, RFC3, RFC4, RFC5, RNASEH2A, RNASEH2B, RNASEH2C, RPL14, RPL35, RPL37A, RPL8, RPLP0, RPS10, RPS14, RPS15, RPS19, RPS21, RPS24, RPS25, RPS3, RPS5, RPS9, RRM2, S100A10,
SDC4, SERBP1, SERPINB8, SET, SGK1, SLC1A5, SLC2A1, SLC38A2, SMC4, SMIM29, SNRPB, SOAT2, SRCAP, SRM, SRSF2, SRSF3, SRSF7, STMN1, TAGLN2, TFRC, TIMM10, TIPARP, TMPO, TOB1, TONSL,
TOP2A, TPI1, TRAF3, TRIB1, TRIP13, TUBA1B, TUBB, TUBB4B, TXNIP, UBE2T, UHRF1, USP1, VAMP3, VDAC1, VDAC2, VEGFA, VIM, WDHD1, XRCC2, XRCC3, YBX1, YWHAZ, ZFP36L1, ZFP36L2
